Organism: Homo sapiens
Source: LncTarD

Positively regulated targets (1):
- MYLI9: Lung adenocarcinoma, ceRNA(miR-744-5p), cell proliferation(+);cell migration(+);cell invasion(+);epithelial to mesenchymal transition(+); PMID 34061466

Regulator (lncRNA or gene): SGMS1-AS1 (SGMS1 antisense RNA 1)
